# Gamete adhesion and fusion factors

Organism: Homo sapiens
Source: HGNC gene groups

During fertilization, the sperm approaches the egg and overcomes the egg coat before reaching the egg plasma membrane, the oolemma. Successful fertilization culminates in close apposition of the two plasma membranes during sperm–egg binding and eventual membrane fusion. This process is regulated and driven by surface proteins on both plasma membranes, and in analogy to the neuronal synapse, it was coined the fertilization synapse [PMID:26970099]. References: PMID:40339255, PMID:40058809, PMID:35960805, PMID:40794537, PMID:40138310, PMID:35688940.

Members (14):
- CD81 (CD81 molecule)
- CD9 (CD9 molecule)
- DCST1 (DC-STAMP domain containing 1)
- DCST2 (DC-STAMP domain containing 2)
- FIMP1 (fertilization-influencing membrane protein 1)
- FREY1 (Frey regulator of sperm-oocyte fusion 1)
- IZUMO1 (izumo sperm-oocyte fusion 1)
- IZUMO1R (IZUMO1 receptor, JUNO)
- PLCZ1 (phospholipase C zeta 1)
- SOFU1 (sperm-oocyte fusion factor 1)
- SPACA4 (sperm acrosome associated 4)
- SPACA6 (sperm acrosome associated 6)
- TMEM81 (transmembrane protein 81)
- TMEM95 (transmembrane protein 95)

Further genes annotated to more specific terms (4):
ZP1, ZP2, ZP3, ZP4

Identifier: HGNC group 3478
Child terms with annotated genes: Zona pellucida glycoproteins (ZP) (4)
